# NR0B1 (nuclear receptor subfamily 0 group B member 1)

Organism: Homo sapiens
Source: TFLink, small-scale evidence

Targets (13):
- AMH (anti-Mullerian hormone): inferred by curator [TRRUST]; PMID 11990799, 29087512
- CAMP (cathelicidin antimicrobial peptide): inferred by curator [TRRUST]; PMID 12213901, 29087512
- CHAMP1 (chromosome alignment maintaining phosphoprotein 1): inferred by curator [TRRUST]; PMID 12213901, 29087512
- CYP17A1 (cytochrome P450 family 17 subfamily A member 1): inferred by curator [TRRUST]; PMID 29087512, 11592817
- CYP19A1 (cytochrome P450 family 19 subfamily A member 1): inferred by curator [TRRUST]; PMID 12213901, 22427816, 29087512
- ESRRG (estrogen related receptor gamma): inferred by curator [TRRUST]; PMID 16314306, 29087512
- GUCY2C (guanylate cyclase 2C): inferred by curator [TRRUST]; PMID 22427816, 29087512
- NANOS1 (nanos C2HC-type zinc finger 1): inferred by curator [TRRUST]; PMID 29087512, 19726747
- NOS1 (nitric oxide synthase 1): inferred by curator [TRRUST]; PMID 29087512, 19726747
- NR1H4 (nuclear receptor subfamily 1 group H member 4): inferred by curator [TRRUST]; PMID 21856289, 29087512
- NR5A1 (nuclear receptor subfamily 5 group A member 1): inferred by curator [TRRUST]; PMID 11990799, 29087512
- PBX1 (PBX homeobox 1): inferred by curator [TRRUST]; PMID 29087512, 18984668
- STAR (steroidogenic acute regulatory protein): inferred by curator [TRRUST]; PMID 22427816, 29087512
